breast cancer
Homo sapiens, Harmonizome dataset PhosphoSitePlus Phosphosite-Disease Associations

A thoracic cancer that originates in the mammary gland. (Human Disease Ontology, DOID_1612)

Set type: disease
Association: protein-disease associations where mutation of phosphosite on protein is implicated in disease
Measurement: association by literature curation

Genes (26):
- STAT3 (signal transducer and activator of transcription 3)
- ESR2 (estrogen receptor 2)
- AGO2 (argonaute RISC catalytic component 2)
- BRCA2 (BRCA2 DNA repair associated)
- AKT1 (AKT serine/threonine kinase 1)
- ITGB4 (integrin subunit beta 4)
- CDKN1B (cyclin dependent kinase inhibitor 1B)
- SRC (SRC proto-oncogene, non-receptor tyrosine kinase)
- STK3 (serine/threonine kinase 3)
- TWIST1 (twist family bHLH transcription factor 1)
- FYN (FYN proto-oncogene, Src family tyrosine kinase)
- ESR1 (estrogen receptor 1)
- ATF4 (activating transcription factor 4)
- RB1 (RB transcriptional corepressor 1)
- H3C1 (H3 clustered histone 1)
- MKNK1 (MAPK interacting serine/threonine kinase 1)
- PIN1 (peptidylprolyl cis/trans isomerase, NIMA-interacting 1)
- HSPB1 (heat shock protein family B (small) member 1)
- GSK3B (glycogen synthase kinase 3 beta)
- MTOR (mechanistic target of rapamycin kinase)
- PTK2B (protein tyrosine kinase 2 beta)
- YBX1 (Y-box binding protein 1)
- CHEK1 (checkpoint kinase 1)
- PLCG1 (phospholipase C gamma 1)
- TNK2 (tyrosine kinase non receptor 2)
- AKT2 (AKT serine/threonine kinase 2)
